SNARE complex
Candida albicans SC5314, Gene Ontology annotations

A protein complex involved in membrane fusion; a stable ternary complex consisting of a four-helix bundle, usually formed from one R-SNARE and three Q-SNAREs with an ionic layer sandwiched between hydrophobic layers. One well-characterized example is the neuronal SNARE complex formed of synaptobrevin 2, syntaxin 1a, and SNAP-25.

Identifier: GO:0031201
Parent terms: is a membrane protein complex; part of cytoplasm
Aspect: cellular component
Evidence codes: IBA biological aspect of ancestor

Genes annotated directly: part of, IBA (18):
SSO2, SEC9, CAALFM_C602680WA, SYN8, CAALFM_C600240CA, TLG2, CAALFM_C102510WA, VTI1, CAALFM_C701740CA, SEC20, UFE1, SEC22, CAALFM_C504150CA, CAALFM_CR01350CA, CAALFM_C113690CA, PEP12, CAALFM_C100660CA, VAM3
